# supramolecular fiber organization

Organism: Canis lupus familiaris
Source: Gene Ontology annotations
Aspect: biological process
Further genes annotated only to more specific terms: 413
Evidence codes: IBA biological aspect of ancestor; IEA electronic annotation

A process that is carried out at the cellular level which results in the assembly, arrangement of constituent parts, or disassembly of a supramolecular fiber, a polymer consisting of an indefinite number of protein or protein complex subunits that have polymerised to form a fiber-shaped structure.

Genes annotated directly (1):
- LTBP2 (latent transforming growth factor beta binding protein 2): involved in, IBA

Genes annotated directly: involved in, IEA (7):
- BASP1 (brain abundant membrane attached signal protein 1)
- COL3A1 (collagen type III alpha 1 chain)
- MFAP4 (microfibril associated protein 4)
- RAD51B (RAD51 paralog B)
- RAD51C (RAD51 paralog C)
- THSD4 (thrombospondin type 1 domain containing 4)
- XRCC2 (X-ray repair cross complementing 2)

Identifier: GO:0097435
Parent terms: is a cellular component organization
Child terms with annotated genes: actin filament organization (228); microtubule depolymerization (17); myofibril assembly (51); myosin filament organization (3); cytoplasmic microtubule organization (46); intermediate filament organization (63); microtubule polymerization (27); elastic fiber assembly (6); microfibril assembly (1); fibronectin fibril organization (1); amyloid fibril formation (5)
